# scleroderma

Organism: Homo sapiens
Source: Harmonizome dataset GeneRIF Biological Term Annotations
Set type: biological term
Association: gene-biological term associations from literature-supported statements describing functions of genes
Measurement: association by literature curation

A scleroderma that is characterized by fibrosis (or hardening) of the skin and major organs, as well as vascular alterations, and autoantibodies.. A chronic multi-system disorder of CONNECTIVE TISSUE. It is characterized by SCLEROSIS in the SKIN, the LUNGS, the HEART, the GASTROINTESTINAL TRACT, the KIDNEYS, and the MUSCULOSKELETAL SYSTEM. Other important features include diseased small BLOOD VESSELS and AUTOANTIBODIES. The disorder is named for its most prominent feature (hard skin), and classified into subsets by the extent of skin thickening: LIMITED SCLERODERMA and DIFFUSE SCLERODERMA. (Experimental Factor Ontology, EFO_0000717)

Genes (89):
HIF1A, ADIPOQ, SERPINB3, IL1A, COL2A1, SMAD7, KIR2DS2, SP3, SERPINB2, SKI, SMPD1, RELA, HLA-DRB1, TNF, CCL5, ENG, CCL3, CENPI, FAS, TLR4, TNFSF10, MIF, RBFOX2, ITGAV, PTEN,
ICAM1, MIR21, COL1A2, CRP, MIR29A, ICAM3, CENPO, SMURF1, SP1, CCL18, NEWENTRY, HLA-DQB1, HLA-DPB1, KIR2DS1, LBR, FOXO3, CD163, COL1A1, IL23R, VEGFA, CXCL10, HGF, PLOD2, POSTN, SELP,
ROCK2, MMP1, ROCK1, EDN1, SMAD1, COMP, LMNA, TIMP1, CD34, CCN2, TNC, DPP4, ITGB5, TMSB10, KIR2DL2, THBS1, EGR3, BCL2L11, CTNNB1, FBN1, PDGFRA, SKIL, ZBTB7B, AKT1, WNT3A,
CCL2, IL20, CAV1, WNT2, UBE4A, TMSB4X, CTLA4, IGFBP3, TGFB1, HLA-G, RXFP1, SMAD3, ZMPSTE24, EP300
